# PCYT1A

Organism: Homo sapiens
Source: Harmonizome dataset Pathway Commons Protein-Protein Interactions
Set type: interacting protein
Association: protein-protein associations from low-throughput or high-throughput protein-protein interaction data
Measurement: association by data aggregation

phosphate cytidylyltransferase 1, choline, alpha.  (NCBI Entrez Gene Database, 5130)

Genes (24):
S100A13, MYC, ZNF106, HNF4A, SSBP1, SUMO2, PDIA6, RALY, BEGAIN, CEP170, WDR62, MAX, KIFC3, PCM1, CASP8, BARD1, ACTB, CASP6, SNAPIN, TAF1, NEURL4, CEP170B, UBC, HERC2

Link: http://www.ncbi.nlm.nih.gov/gene/5130
